Organism: Homo sapiens
Source: Rat Genome Database disease ontology annotations
Evidence codes: EXP inferred from experiment; IAGP association of genotype and phenotype; ISS sequence or structural similarity

Genes annotated directly (2):
- LCA5 (lebercilin LCA5): EXP from CTD; IAGP from ClinVar; IAGP from OMIM; 9 more
- POU1F1 (POU class 1 homeobox 1): IAGP from ClinVar PMID:25741868

Disease: Leber congenital amaurosis 5
A Leber congenital amaurosis that is characterized by severe visual dysfunction, nystagmus, the oculodigital sign, and a normal fundus with onset in infancy and has material basis in mutation in the LCA5 gene on chromosome 6q14.1.
Identifier: DOID:0110215
Synonyms: LCA5; LCA5-related condition; LCA5-related disorders; LCA5-related retinopathy; Leber congenital amaurosis, type 5
Parent terms: is a autosomal recessive disease; is a Leber congenital amaurosis
